Organism: Homo sapiens
Source: Gene Ontology annotations
Aspect: molecular function
Evidence codes: EXP inferred from experiment; IBA biological aspect of ancestor; IDA direct assay; IEA electronic annotation; IMP mutant phenotype; IPI physical interaction; ISS sequence or structural similarity; NAS non-traceable author statement; TAS traceable author statement

Genes annotated directly (55):
- ADAM17 (ADAM metallopeptidase domain 17): enables, IMP PMID:38771644
- BIRC2 (baculoviral IAP repeat containing 2): enables, IDA PMID:16510124
- CXCR4 (C-X-C motif chemokine receptor 4): enables, IDA PMID:20228059
- DHX16 (DEAH-box helicase 16): enables, IDA (part of antiviral innate immune response; occurs in cytoplasm; directly positively regulates molecular adaptor activity) PMID:35263596
- DNAJB2 (DnaJ heat shock protein family (Hsp40) member B2): enables, IDA PMID:28031292
- FAF1 (Fas associated factor 1): enables, IDA PMID:18775313; IBA
- FAF2 (Fas associated factor family member 2): enables, IDA PMID:18775313; IBA
- FBXO7 (F-box protein 7): enables, IDA PMID:25029497
- GGA3 (golgi associated, gamma adaptin ear containing, ARF binding protein 3): enables, IDA PMID:17116753; IDA PMID:20484053; IEA
- HSPB1 (heat shock protein family B (small) member 1): enables, ISS
- KLF1 (KLF transcription factor 1): enables, EXP (has input UBA52) PMID:24139988; IMP (has input KLF1) PMID:24139988
- MARCHF7 (membrane associated ring-CH-type finger 7): enables, ISS; IBA; IEA
- MARK4 (microtubule affinity regulating kinase 4): enables, NAS PMID:14594945
- MDM2 (MDM2 proto-oncogene): enables, IDA PMID:29295817
- MVB12A (multivesicular body subunit 12A): enables, IMP PMID:20654576
- N4BP1 (NEDD4 binding protein 1): enables, IDA PMID:31319543
- NBR1 (NBR1 autophagy cargo receptor): enables, IDA PMID:19427866
- NEDD4: enables, IDA PMID:9990509
- NOD1 (nucleotide binding oligomerization domain containing 1): enables, IDA PMID:23300079
- NOD2 (nucleotide binding oligomerization domain containing 2): enables, IDA PMID:23300079
- NUP62 (nucleoporin 62): enables, IDA PMID:8702753
- OTUB1: enables, IDA PMID:19211026; IBA
- PRKN: enables, IDA PMID:24784582
- RBCK1 (RANBP2-type and C3HC4-type zinc finger containing 1): enables, IDA PMID:21455181
- REV1 (REV1 DNA directed polymerase): enables, IDA PMID:29778604; IDA PMID:29864443; IEA
- RNF168 (ring finger protein 168): enables, IDA PMID:19203578; IDA PMID:19203579; IEA
- RNF185 (ring finger protein 185): enables, IDA PMID:27485036
- RNF19B (ring finger protein 19B): enables, IDA PMID:27485036
- RNF31 (ring finger protein 31): enables, IDA PMID:21455181
- RNFT1 (ring finger protein, transmembrane 1): enables, IDA PMID:27485036
- SEM1 (SEM1 26S proteasome subunit): enables, EXP PMID:34272906
- SIRT2 (sirtuin 2): enables, IDA PMID:12697818
- SMAD3 (SMAD family member 3): enables, IDA PMID:18794808
- SPRTN (SprT-like N-terminal domain): enables, IDA PMID:22681887; IDA PMID:22894931; IDA PMID:22902628; IDA PMID:23042605; 1 more
- SQSTM1 (sequestosome 1): enables, IDA PMID:12857745; TAS
- TNFAIP3 (TNF alpha induced protein 3): enables, IPI with UBC PMID:19285159
- TOM1 (target of myb1 membrane trafficking protein): enables, IDA PMID:16199040; IDA PMID:31263572; IEA
- TOM1L1 (target of myb1 like 1 membrane trafficking protein): enables, TAS PMID:15611048; IEA
- TOP2A (DNA topoisomerase II alpha): enables, IMP PMID:15965487
- TRIM32 (tripartite motif containing 32): enables, IDA PMID:19349376
- TSG101 (tumor susceptibility 101): enables, IDA PMID:11595185; IDA PMID:11916981; TAS PMID:15611048; IDA PMID:20654576; 1 more
- UBAP1: enables, IDA PMID:21757351; IEA; IBA
- UBE2A: enables, TAS
- UBE2N: enables, IDA PMID:16122702
- UBR5: enables, IDA PMID:17897937; IDA PMID:37620400; IEA
- UBXN1 (UBX domain protein 1): enables, IDA PMID:18775313
- UBXN7 (UBX domain protein 7): enables, IDA PMID:18775313; IBA; IEA
- UCHL1: enables, IDA PMID:9521656
- UCHL3: enables, IDA PMID:19154770
- USP13: enables, IDA PMID:21659512; IDA PMID:21811243; IDA PMID:22216260; IEA
- USP16: enables, IDA PMID:17512543; IEA
- USP25: enables, NAS PMID:22590560
- USP5: enables, IDA PMID:24424410; IEA
- VPS28 (VPS28 subunit of ESCRT-I): enables, IDA PMID:11916981; IBA
- VPS36 (vacuolar protein sorting 36 homolog): enables, IMP PMID:16973552; IEA

Genes annotated directly: enables, IEA; IBA (4):
- ASCC2 (activating signal cointegrator 1 complex subunit 2)
- HGS (hepatocyte growth factor-regulated tyrosine kinase substrate)
- TOLLIP (toll interacting protein)
- UBAP1L

Genes annotated directly: enables, IBA (14):
- DNAAF10 (dynein axonemal assembly factor 10)
- RAE1 (ribonucleic acid export 1)
- UBXN11 (UBX domain protein 11)
- UBXN2A (UBX domain protein 2A)
- UEVLD (UEV and lactate/malate dehyrogenase domains)
- RAD23B (RAD23 nucleotide excision repair protein B)
- UBXN10 (UBX domain protein 10)
- UBXN8 (UBX domain protein 8)
- OTUB2
- BUB3 (BUB3 mitotic checkpoint protein)
- WDR48 (WD repeat domain 48)
- UBXN2B (UBX domain protein 2B)
- RAD23A (RAD23 nucleotide excision repair protein A)
- NSFL1C (NSFL1 cofactor)

Genes annotated directly: enables, IEA (21):
- AMFR (autocrine motility factor receptor)
- AUP1 (AUP1 lipid droplet regulating VLDL assembly factor)
- CUEDC1 (CUE domain containing 1)
- CUEDC2 (CUE domain containing 2)
- EPS15 (epidermal growth factor receptor pathway substrate 15)
- FAAP20 (FA core complex associated protein 20)
- GGA1 (golgi associated, gamma adaptin ear containing, ARF binding protein 1)
- GGA2 (golgi associated, gamma adaptin ear containing, ARF binding protein 2)
- HDAC6 (histone deacetylase 6)
- JARID2 (jumonji and AT-rich interaction domain containing 2)
- N4BP2 (NEDD4 binding protein 2)
- NPLOC4
- RNF8 (ring finger protein 8)
- SMARCAD1 (SNF2 related chromatin remodeling ATPase with DExD box 1)
- STAM (signal transducing adaptor molecule)
- STAM2 (signal transducing adaptor molecule 2)
- TAB2 (TGF-beta activated kinase 1 (MAP3K7) binding protein 2)
- TAB3 (TGF-beta activated kinase 1 (MAP3K7) binding protein 3)
- TOM1L2 (target of myb1 like 2 membrane trafficking protein)
- TP53INP2 (tumor protein p53 inducible nuclear protein 2)
- ZFAND2B (zinc finger AN1-type containing 2B)

Shown not to apply (4):
- USP33: enables, IDA PMID:17766394
- USPL1: enables, IDA PMID:22878415
- MVB12B (multivesicular body subunit 12B): enables, IDA PMID:20654576
- OTULINL (OTU deubiquitinase with linear linkage specificity like): enables, IDA PMID:31056421

Complexes and other annotated entities (157):
- CRL4-DCAF8 E3 ubiquitin ligase complex, CUL4A variant: enables, NAS PMID:16949367
- CRL3 E3 ubiquitin ligase complex, KLHL38 variant: enables, NAS PMID:29249570
- SCF E3 ubiquitin ligase complex, FBXW5 variant: enables, NAS PMID:34445249
- SCF E3 ubiquitin ligase complex, FBXO27 variant: enables, NAS PMID:34445249
- CRL3 E3 ubiquitin ligase complex, KLHL41 variant: enables, NAS PMID:29249570
- CRL3 E3 ubiquitin ligase complex, KLHL13 variant: enables, NAS PMID:29249570
- CRL3 E3 ubiquitin ligase complex, KLHL30 variant: enables, NAS PMID:29249570
- CRL4-DCAF13 E3 ubiquitin ligase complex, CUL4A variant: enables, NAS PMID:16949367
- SCF E3 ubiquitin ligase complex, FBXO22 variant: enables, NAS PMID:34445249
- CRL3 E3 ubiquitin ligase complex, KLHL4 variant: enables, NAS PMID:29249570
- CRL4-DCAF7 E3 ubiquitin ligase complex, CUL4B variant: enables, NAS PMID:16949367
- SCF E3 ubiquitin ligase complex, FBXO44 variant: enables, NAS PMID:34445249
- SCF E3 ubiquitin ligase complex, FBXO42 variant: enables, NAS PMID:34445249
- CRL4-AMBRA1 E3 ubiquitin ligase complex, CUL4A variant: enables, NAS PMID:25499913
- SCF E3 ubiquitin ligase complex, FBXL15 variant: enables, IDA PMID:21572392
- Non-canonical FBXO45-MYCBP2-SKP1 E3 ubiquitin ligase complex: enables, NAS PMID:34445249
- SCF E3 ubiquitin ligase complex, FBXO40 variant: enables, NAS PMID:34445249
- CRL4-DCAF17 E3 ubiquitin ligase complex, CUL4B variant: enables, NAS PMID:16949367
- SCF E3 ubiquitin ligase complex, FBXW10 variant: enables, NAS PMID:20498703
- USP7-TRIM27 ubiquitinase/deubiquitinase complex: enables, IDA PMID:24144979
- CRL3 E3 ubiquitin ligase complex, KLHL23 variant: enables, NAS PMID:29249570
- GID E3 ubiquitin ligase complex, RMND5B-RANBP10 variant: enables, NAS PMID:35682545
- SCF E3 ubiquitin ligase complex, FBXO47 variant: enables, NAS PMID:34445249
- CRL3 E3 ubiquitin ligase complex, KBTBD13 variant: enables, NAS PMID:22542517
- SCF E3 ubiquitin ligase complex, FBXO4 variant: enables, NAS PMID:34445249
- SCF E3 ubiquitin ligase complex, FBXL5 variant: enables, IDA PMID:19762597
- CRL3 E3 ubiquitin ligase complex, KLHL32 variant: enables, NAS PMID:29249570
- CRL3 E3 ubiquitin ligase complex, KLHL2 variant: enables, NAS PMID:29249570
- SCF E3 ubiquitin ligase complex, FBXO2 variant: enables, NAS PMID:34445249
- SCF E3 ubiquitin ligase complex, FBXO17 variant: enables, NAS PMID:34445249
- SCF E3 ubiquitin ligase complex, FBXW4 variant: enables, NAS PMID:34445249
- SCF E3 ubiquitin ligase complex, FBXO31 variant: enables, NAS PMID:34445249
- CRL4-CRBN E3 ubiquitin ligase complex, CUL4A variant: enables, NAS PMID:25108355
- CRL4-DCAF5 E3 ubiquitin ligase complex, CUL4B variant: enables, NAS PMID:29691401
- SCF E3 ubiquitin ligase complex, FBXO10 variant: enables, NAS PMID:34445249
- SCF E3 ubiquitin ligase complex, FBXW8-CUL7 variant: enables, NAS PMID:35982156
- VCP-VCPIP1 AAA ATPase complex: enables, NAS PMID:24163436
- CRL3 E3 ubiquitin ligase complex, ENC1 variant: enables, NAS PMID:29249570
- SCF E3 ubiquitin ligase complex, SKP2 variant: enables, IDA PMID:11961546
- USP12-DMWD deubiquitinase complex: enables, IDA PMID:20147737
- SCF E3 ubiquitin ligase complex, FBXO46 variant: enables, NAS PMID:34445249
- SCF E3 ubiquitin ligase complex, FBXO39 variant: enables, NAS PMID:34445249
- CRL4-AMBRA1 E3 ubiquitin ligase complex, CUL4B variant: enables, NAS PMID:25499913
- CRL4-DCAF14 E3 ubiquitin ligase complex, CUL4B variant: enables, NAS PMID:16949367
- CRL4-DDB2 E3 ubiquitin ligase complex, CUL4B variant: enables, ISS
- SCF E3 ubiquitin ligase complex, FBXO3 variant: enables, NAS PMID:34445249
- CRL3 E3 ubiquitin ligase complex, KLHL3 variant: enables, NAS PMID:29249570
- CRL4-DCAF13 E3 ubiquitin ligase complex, CUL4B variant: enables, NAS PMID:16949367
- CRL4-DCAF15 E3 ubiquitin ligase complex, CUL4B variant: enables, NAS PMID:31452512
- CRL3 E3 ubiquitin ligase complex, KLHL25 variant: enables, NAS PMID:29249570
- CRL4-DCAF15 E3 ubiquitin ligase complex, CUL4A variant: enables, IDA PMID:31693891
- CRL3 E3 ubiquitin ligase complex, KBTBD6-KBTBD7 variant: enables, IDA PMID:25684205
- SCF E3 ubiquitin ligase complex, TSPAN17 variant: enables, NAS PMID:34445249
- SCF E3 ubiquitin ligase complex, FBXO38 variant: enables, NAS PMID:34445249
- SCF E3 ubiquitin ligase complex, FBXW2 variant: enables, NAS PMID:34445249
- CRL3 E3 ubiquitin ligase complex, KLHL29 variant: enables, NAS PMID:29249570
- SCF E3 ubiquitin ligase complex, FBXO32 variant: enables, NAS PMID:34445249
- SCF E3 ubiquitin ligase complex, CCNF variant: enables, NAS PMID:20596027
- CRL3 E3 ubiquitin ligase complex, SPOPL variant: enables, NAS PMID:22632832
- SCF E3 ubiquitin ligase complex, FBXO8 variant: enables, NAS PMID:34445249
- CRL4-CRBN E3 ubiquitin ligase complex, CUL4B variant: enables, NAS PMID:25108355
- GID E3 ubiquitin ligase complex, RMND5A-RANBP10 variant: enables, NAS PMID:35682545
- SCF E3 ubiquitin ligase complex, BTRC variant: enables, NAS PMID:34445249
- SCF E3 ubiquitin ligase complex, FBXW11 variant: enables, NAS PMID:20498703
- CRL3 E3 ubiquitin ligase complex, KLHL14 variant: enables, NAS PMID:29249570
- SCF E3 ubiquitin ligase complex, FBXO41 variant: enables, NAS PMID:34445249
- CRL4-DCAF6 E3 ubiquitin ligase complex, CUL4B variant: enables, NAS PMID:28212551
- GID E3 ubiquitin ligase complex, RMND5B-RANBP9 variant: enables, NAS PMID:35682545
- SCF E3 ubiquitin ligase complex, FBXO16 variant: enables, NAS PMID:34445249
- VCP-UBXN6 AAA ATPase complex: enables, IMP PMID:19818707
- SCF E3 ubiquitin ligase complex, FBXO6 variant: enables, NAS PMID:34445249
- CRL4-DCAF11 E3 ubiquitin ligase complex, CUL4A variant: enables, NAS PMID:16949367
- CRL3 E3 ubiquitin ligase complex, KLHL17 variant: enables, NAS PMID:29249570
- GID E3 ubiquitin ligase complex, RMND5A-RANBP9 variant: enables, NAS PMID:35682545
- CRL4-DCAF8 E3 ubiquitin ligase complex, CUL4B variant: enables, NAS PMID:16949367
- Fanconi anemia ubiquitin ligase complex: enables, IDA PMID:24910428
- CRL4-DCAF7 E3 ubiquitin ligase complex, CUL4A variant: enables, NAS PMID:16949367
- SCF E3 ubiquitin ligase complex, FBXO34 variant: enables, NAS PMID:34445249
- CRL3 E3 ubiquitin ligase complex, KLHL35 variant: enables, NAS PMID:29249570
- CRL3 E3 ubiquitin ligase complex, SPOP variant: enables, NAS PMID:22632832
- CRL4-DCAF4 E3 ubiquitin ligase complex, CUL4B variant: enables, NAS PMID:30945288
- SCF E3 ubiquitin ligase complex, FBXO33 variant: enables, NAS PMID:34445249
- VCP-PLAA AAA ATPase complex: enables, NAS PMID:19887378
- LUBAC ubiquitin ligase complex: enables, IDA PMID:29694895
- SCF E3 ubiquitin ligase complex, FBXO11 variant: enables, NAS PMID:34445249
- SCF E3 ubiquitin ligase complex, LMO7 variant: enables, NAS PMID:34445249
- CRL3 E3 ubiquitin ligase complex, KLHL28 variant: enables, NAS PMID:29249570
- SCF E3 ubiquitin ligase complex, FBXO24 variant: enables, NAS PMID:34445249
- SCF E3 ubiquitin ligase complex, FBXO25 variant: enables, NAS PMID:34445249
- CRL4-DCAF16 E3 ubiquitin ligase complex, CUL4A variant: enables, NAS PMID:16949367
- CRL4-DCAF10 E3 ubiquitin ligase complex, CUL4B variant: enables, NAS PMID:33898171
- CRL4-DCAF17 E3 ubiquitin ligase complex, CUL4A variant: enables, NAS PMID:16949367
- CRL4-DCAF5 E3 ubiquitin ligase complex, CUL4A variant: enables, NAS PMID:29691401
- CRL3 E3 ubiquitin ligase complex, KLHL7 variant: enables, NAS PMID:29249570
- SCF E3 ubiquitin ligase complex, FBXO36 variant: enables, NAS PMID:34445249
- CRL4-ERCC8 E3 ubiquitin ligase complex, CUL4A variant: enables, IDA PMID:22118460
- CRL3 E3 ubiquitin ligase complex, KLHL16 variant: enables, NAS PMID:29249570
- CRL3 E3 ubiquitin ligase complex, KLHL18 variant: enables, NAS PMID:29249570
- CRL3 E3 ubiquitin ligase complex, SPOP-SPOPL variant: enables, NAS PMID:22632832
- CRL4-DCAF12 E3 ubiquitin ligase complex, CUL4B variant: enables, NAS PMID:16949367
- SCF E3 ubiquitin ligase complex, FBXW9 variant: enables, NAS PMID:15520277
- CRL3 E3 ubiquitin ligase complex, KLHL31 variant: enables, NAS PMID:29249570
- SCF E3 ubiquitin ligase complex, FBXW7 variant: enables, NAS PMID:34445249
- SCF E3 ubiquitin ligase complex, FBXO21 variant: enables, NAS PMID:34445249
- VCP-YOD1 AAA ATPase complex: enables, IMP PMID:19818707
- CRL4-DCAF14 E3 ubiquitin ligase complex, CUL4A variant: enables, NAS PMID:16949367
- CRL3 E3 ubiquitin ligase complex, KLHL1 variant: enables, NAS PMID:29249570
- SCF E3 ubiquitin ligase complex, FBXO9 variant: enables, NAS PMID:34445249
- CRL4-DCAF1 E3 ubiquitin ligase complex, CUL4A variant: enables, IDA PMID:34595758
- SCF E3 ubiquitin ligase complex, FBXO15 variant: enables, NAS PMID:34445249
- CRL4-DCAF11 E3 ubiquitin ligase complex, CUL4B variant: enables, NAS PMID:16949367
- CRL4-DCAF16 E3 ubiquitin ligase complex, CUL4B variant: enables, NAS PMID:16949367
- CRL3 E3 ubiquitin ligase complex, KBTBD8 variant: enables, IDA PMID:26399832
- CRL3 E3 ubiquitin ligase complex, KLHL15 variant: enables, NAS PMID:29249570
- CRL4-DDB2 E3 ubiquitin ligase complex, CUL4A variant: enables, EXP PMID:22118460
- CRL3 E3 ubiquitin ligase complex, KLHL40 variant: enables, NAS PMID:29249570
- CRL3 E3 ubiquitin ligase complex, KLHL42 variant: enables, NAS PMID:29249570
- CRL3 E3 ubiquitin ligase complex, KLHL12 variant: enables, NAS PMID:29249570
- CRL3 E3 ubiquitin ligase complex, IPP variant: enables, NAS PMID:29249570
- SCF E3 ubiquitin ligase complex, FBXO30 variant: enables, NAS PMID:34445249
- CRL3 E3 ubiquitin ligase complex, KLHL26 variant: enables, NAS PMID:29249570
- SCF E3 ubiquitin ligase complex, FBXO5 variant: enables, NAS PMID:34445249
- USP46 deubiquitinase complex: enables, IDA PMID:31632687
- CRL3 E3 ubiquitin ligase complex, KLHL10 variant: enables, NAS PMID:29249570
- USP1-UAF1 deubiquitinase complex: enables, IDA PMID:33795880
- CRL4-DCAF12 E3 ubiquitin ligase complex, CUL4A variant: enables, NAS PMID:16949367
- CRL3 E3 ubiquitin ligase complex, KLHL11 variant: enables, NAS PMID:29249570
- CRL3 E3 ubiquitin ligase complex, KLHL8 variant: enables, NAS PMID:29249570
- CRL3 E3 ubiquitin ligase complex, KBTBD3 variant: enables, NAS PMID:31898230
- UBC13-MMS2 ubiquitin-conjugating enzyme E2 complex: enables, IDA PMID:16129784
- CRL3 E3 ubiquitin ligase complex, KLHL24 variant: enables, NAS PMID:29249570
- CRL4-CDT2 E3 ubiquitin ligase complex, CUL4B variant: enables, NAS PMID:16861906
- CRL4-DCAF10 E3 ubiquitin ligase complex, CUL4A variant: enables, NAS PMID:16949367
- CRL4-DCAF9 E3 ubiquitin ligase complex, CUL4B variant: enables, IDA PMID:27113764
- CRL4-DCAF4 E3 ubiquitin ligase complex, CUL4A variant: enables, NAS PMID:30945288
- CRL4-DCAF9 E3 ubiquitin ligase complex, CUL4A variant: enables, IDA PMID:27113764
- USP12-WDR20 deubiquitinase complex: enables, IDA PMID:20147737
- CRL3 E3 ubiquitin ligase complex, KEAP1 variant: enables, NAS PMID:15601839
- KPC E3 ubiquitin ligase complex: enables, IDA PMID:16227581
- CRL3 E3 ubiquitin ligase complex, KLHL21 variant: enables, NAS PMID:29249570
- SCF E3 ubiquitin ligase complex, FBXO7 variant: enables, NAS PMID:34445249
- CRL3 E3 ubiquitin ligase complex, KBTBD2 variant: enables, NAS PMID:37628845
- CRL3 E3 ubiquitin ligase complex, KLHL34 variant: enables, NAS PMID:29249570
- CRL3 E3 ubiquitin ligase complex, KLHL5 variant: enables, NAS PMID:29249570
- SCF E3 ubiquitin ligase complex, FBXO28 variant: enables, NAS PMID:34445249
- CRL3 E3 ubiquitin ligase complex, KLHL36 variant: enables, NAS PMID:29249570
- CRL3 E3 ubiquitin ligase complex, KLHL6 variant: enables, NAS PMID:29249570
- VCP-AMFR AAA ATPase complex: enables, NAS PMID:16275660
- SCF E3 ubiquitin ligase complex, FBXO43 variant: enables, NAS PMID:34445249
- CRL3 E3 ubiquitin ligase complex, KLHL22 variant: enables, IDA PMID:37788672
- CRL3 E3 ubiquitin ligase complex, KLHL20 variant: enables, NAS PMID:29249570
- CRL4-CDT2 E3 ubiquitin ligase complex, CUL4A variant: enables, NAS PMID:16861906
- SCF E3 ubiquitin ligase complex, FBH1 variant: enables, NAS PMID:34445249
- SCF E3 ubiquitin ligase complex, FBXW12 variant: enables, NAS PMID:26171402
- CRL3 E3 ubiquitin ligase complex, KLHL9 variant: enables, NAS PMID:29249570
- CRL4-DCAF6 E3 ubiquitin ligase complex, CUL4A variant: enables, IPI PMID:2812551
- CRL3 E3 ubiquitin ligase complex, KBTBD4 variant: enables, NAS PMID:37628845

Further genes annotated to more specific terms (3):
- IKBKG (inhibitor of nuclear factor kappa B kinase regulatory subunit gamma)
- BARGIN
- MAP3K7 (mitogen-activated protein kinase kinase kinase 7)

GO term: ubiquitin binding
Binding to ubiquitin, a protein that when covalently bound to other cellular proteins marks them for proteolytic degradation.
Identifier: GO:0043130
Parent terms: is a ubiquitin-like protein binding
Child terms with annotated genes: linear polyubiquitin binding (4)
